metanephric podocyte development
Macaca mulatta, Gene Ontology annotations

The process whose specific outcome is the progression of a metanephric glomerular visceral epithelial cell over time, from its formation to the mature structure. A metanephric glomerular visceral epithelial cell is a specialized epithelial cell that contains 'feet' that interdigitate with the 'feet' of other glomerular epithelial cells in the metanephros.

Identifier: GO:0072249
Synonyms: metanephric glomerular visceral epithelial cell development
Parent terms: is a podocyte development; is a metanephric glomerular epithelial cell development; part of metanephric podocyte differentiation
Aspect: biological process
Evidence codes: IEA electronic annotation

Genes annotated directly (1):
- NPHS2 (NPHS2 stomatin family member, podocin): involved in, IEA
